Organism: Saccharomyces cerevisiae S288C
Source: Saccharomyces Genome Database phenotype annotations

Genes whose perturbation gives this phenotype (14):
- LSB1 (Lsb1p): overexpression, classical genetics, grown in arginine-containing media, defect in the internalization step of receptor-mediated endocytosis PMID:23577202
- SLA1 (cytoskeletal protein-binding protein SLA1): null, classical genetics, completely defective in clathrin-mediated endocytosis PMID:34010635
- YPK1 (serine/threonine protein kinase YPK1): null, classical genetics PMID:15820214
- RSP5 (NEDD4 family E3 ubiquitin-protein ligase): conditional, classical genetics, arginine-containing | elevated temperature (37°C), Put4p remains stable on the plasma membrane rather than being internalized into the vacuole as obser PMID:32800549
- VPS33 (tethering complex ATP-binding subunit VPS33): null, classical genetics, blockage of endocytosis based on lack of transfer of GFP-Sna3 into the vacuole for degradation PMID:32693712
- END3 (End3p): conditional, classical genetics, permissive temperature (24°C), defective in the internalization step of fluid-phase endocytosis PMID:8380177
- VPS16 (tethering complex subunit VPS16): null, classical genetics, blockage of endocytosis based on lack of transfer of GFP-Sna3 into the vacuole for degradation PMID:32693712
- PEP3 (tethering complex subunit PEP3): null, classical genetics, blockage of endocytosis based on lack of transfer of GFP-Sna3 into the vacuole for degradation PMID:32693712
- SCD5 (Scd5p): conditional, classical genetics, elevated temperature (37°C), block in fluid-phase endocytosis after a 15 min. temperature shift PMID:12356757; conditional, classical genetics, elevated temperature (37°C), impaired receptor-mediated endocytosis at 24 deg C with a more severe defect at 37 deg C PMID:12356757; conditional, classical genetics, elevated temperature (37°C), block in fluid-phase endocytosis after a 15 min. temperature shift PMID:12181333; 1 more
- ALY2 (Aly2p): null, classical genetics, arginine-containing, Put4p remains stable on the plasma membrane rather than being internalized into the vacuole as obser PMID:32800549
- SLA2 (Sla2p): conditional, classical genetics, elevated temperature (37°C), defective in the internalization step of fluid-phase endocytosis PMID:8380177
- LAS17 (actin-binding protein LAS17): null, classical genetics, fluid-phase endocytosis blocked PMID:9742397; null, classical genetics, fluid-phase endocytosis of LY is severely deficient; no visible accumulation in the vacuole PMID:10512884
- PEP5 (tethering complex subunit PEP5): null, classical genetics, blockage of endocytosis based on lack of transfer of GFP-Sna3 into the vacuole for degradation PMID:32693712
- YPT7 (Rab family GTPase YPT7): null, classical genetics, blockage of endocytosis based on lack of transfer of GFP-Sna3 into the vacuole for degradation PMID:32693712

Phenotype: endocytosis: absent
The uptake and delivery of external materials or membrane constituents by the invagination of a small region of the plasma membrane to form a new membrane-bounded vesicle.
